Organism: Canis lupus familiaris
Source: Gene Ontology annotations
Aspect: biological process
Evidence codes: IBA biological aspect of ancestor; IEA electronic annotation

Genes annotated directly (4):
- KAT8 (lysine acetyltransferase 8): involved in, IEA
- METTL4 (methyltransferase 4, N6-adenosine): involved in, IEA
- MTERF3: involved in, IBA
- MTRES1: involved in, IBA; IEA

Further genes annotated to more specific terms (3):
PRKAA1, SIRT3, TEFM

GO term: regulation of mitochondrial transcription
Any process that modulates the frequency, rate or extent of transcription occurring in the mitochondrion.
Identifier: GO:1903108
Synonyms: regulation of transcription from mitochondrial promoter
Parent terms: is a regulation of DNA-templated transcription; is a regulation of mitochondrial gene expression
Regulates: regulates mitochondrial transcription
Child terms with annotated genes: positive regulation of mitochondrial transcription (3)
